Organism: Schizosaccharomyces pombe
Source: Gene Ontology annotations
Aspect: molecular function
Evidence codes: IDA direct assay

Genes annotated directly (1):
- syj1 (inositol-1,4,5-trisphosphate 5-phosphatase 1): enables, IDA PMID:15316017

GO term: inositol-2,4,5-triphosphate 5-phosphatase activity
Catalysis of the reaction: 1D-myo-inositol 2,4,5-trisphosphate + H2O = 1D-myo-inositol 2,4-bisphosphate + phosphate.
Identifier: GO:1990640
Parent terms: is a inositol trisphosphate phosphatase activity
